GO term: histidinol dehydrogenase activity
Species: Aspergillus nidulans FGSC A4
Database: Gene Ontology annotations
Description: Catalysis of the reaction: H2O + L-histidinol + 2 NAD+ = 3 H+ + L-histidine + 2 NADH.
Identifier: GO:0004399
Parent terms: is a oxidoreductase activity, acting on the CH-OH group of donors, NAD or NADP as acceptor
Aspect: molecular function
Evidence codes: IBA biological aspect of ancestor; IEA electronic annotation

Genes annotated directly (2):
- ANIA_00797 (trifunctional histidinol dehydrogenase/phosphoribosyl-AMP cyclohydrolase/phosphoribosyl-ATP diphosphatase): enables, IBA; IEA
- ANIA_02723 (histidinol dehydrogenase family protein): enables, IBA; IEA
